mRNA base-pairing post-transcriptional repressor activity (part 2 of 2)
Homo sapiens, Gene Ontology annotations

A post-transcriptional repressor activity that acts by base-pairing with an mRNA to prevent gene expression. The binding can result in targeting the mRNA for degradation or interfering with mRNA translation resulting in post-transcriptional gene silencing.

Identifier: GO:1903231
Synonyms: mRNA base-pairing posttranscriptional repressor activity; mRNA binding involved in post-transcriptional gene silencing; mRNA binding involved in quelling
Parent terms: is a sequence-specific mRNA binding
Aspect: molecular function
Evidence codes: HDA high-throughput direct assay; IDA direct assay; IGI genetic interaction; IMP mutant phenotype; ISS sequence or structural similarity

Genes annotated directly, continued:
- MIR185: enables, IGI with RNAcentral:URS00004176D4_9606 (has input SREBF2) PMID:24296663; IDA (has input P2RY6) PMID:28277742; IDA (has input SCARB1; occurs in hepatocyte; part of negative regulation of high-density lipoprotein particle clearance) PMID:23459944; IDA (has input SREBF1; causally upstream of negative regulation of cholesterol biosynthetic process; has input SREBF1; causally upstream of negative regulation of fatty acid biosynthetic process; has input SREBF2) PMID:23951060; 8 more
- MIR494: enables, IDA (has input VEGFA; has input FGFR2; has input EFNB2) PMID:25085941; IDA (has input BMPER) PMID:28124060
- MIR30B: enables, IDA (has input SOCS1; occurs in T cell) PMID:22387553; IDA (has input BCL6; occurs in T cell; has input SOCS1; occurs in T cell) PMID:22387553; IDA (has input DLL4) PMID:23086751; IMP (occurs in valve interstitial cell; part of negative regulation of osteoblast differentiation; has input RUNX2) PMID:23968872; 3 more
- MIR26B: enables, IDA (has input RELA; part of miRNA-mediated gene silencing by mRNA destabilization) PMID:25536365; IDA (has input RB1) PMID:24027266; IDA (has input TLR4; occurs in peripheral blood mononuclear cell) PMID:26222045; IDA (has input SMAD1; occurs in liver; part of negative regulation of SMAD protein signal transduction) PMID:27027434
- MIR650: enables, IDA (has input PPP2CA) PMID:30927143
- MIR517C: enables, IDA (has input PTK2B) PMID:23142219
- MIR181C: enables, IDA (has input IL2) PMID:21112091; IDA (has input TNF; occurs in alveolar capillary type 2 endothelial cell; part of miRNA-mediated gene silencing by mRNA destabilization) PMID:25535255; IDA (occurs in peripheral blood mononuclear cell; has input IL7) PMID:25962782; IDA (has input SPP1; occurs in synovial cell) PMID:28379604; 1 more
- MIR1-1 (microRNA 1-1): enables, IDA (has input IRX5) PMID:17397913; IDA (has input GJA1; has input KCNJ2) PMID:17401374; IDA (has input PPP2R5A) PMID:19131648; IDA (has input MEF2A) PMID:19188439; 18 more
- MIR301A: enables, IDA (has input CDKN1A) PMID:25681685
- MIR222: enables, IDA (has input KIT) PMID:16330772; IDA (has input CDKN1C; has input CDKN1B) PMID:18413744; IDA (has input CDKN1C; has input CDKN1B) PMID:19153141; IDA (has input MMP1; has input SOD2) PMID:19487542; 18 more
- MIR301B: enables, IDA (has input LDLR; has input ABCA1) PMID:26501192
- MIR96: enables, IDA (has input SCARB1; occurs in hepatocyte; part of negative regulation of high-density lipoprotein particle clearance) PMID:23459944; IDA (has input INSIG2) PMID:23823476; IDA (has input UniProtKB:Q45QN5) PMID:25071021; IDA (has input INSIG2; part of positive regulation of SREBP signaling pathway) PMID:30460077
- MIR146A: enables, IDA (has input IRAK1; has input TRAF6) PMID:16885212; IDA (has input STAT1; part of innate immune response) PMID:19333922; IDA (has input IRF5; part of innate immune response) PMID:19333922; IDA (has input CCL8) PMID:20181935; 12 more
- MIR613: enables, IDA (has input ABCA1; occurs in macrophage) PMID:24751522; IDA (has input NR1H3; occurs in macrophage) PMID:24751522; IDA (has input BDNF) PMID:27545218
- MIR551A: enables, IDA (has input PTK2; part of negative regulation of cell migration) PMID:30670568
- MIR663A (microRNA 663a): enables, IDA (has input APOE; has input REN) PMID:22042811; IDA (has input HSPG2) PMID:23436656; IDA (has input TGFB1; occurs in thyroid gland) PMID:26687649
- MIR708: enables, IDA (has input SMAD3; occurs in mesenchymal stem cell of the bone marrow; part of miRNA-mediated gene silencing by mRNA destabilization) PMID:26932538; IDA (has input TLR4; occurs in macrophage) PMID:31599428
- MIR26A1: enables, IDA (has input EZH2) PMID:18713946; IDA (has input CPEB4) PMID:20660482; IDA (has input CPEB2) PMID:20660482; IDA (has input CPEB3) PMID:20660482; 11 more
- MIR520A: enables, IDA (has input CDKN1A) PMID:20190813
- MIR625: enables, IDA (has input NFKB1; part of miRNA-mediated gene silencing by mRNA destabilization; occurs in uterine cervix) PMID:32152961
- MIR296: enables, IDA (has input HGS) PMID:18977327; IDA (has input NGFR) PMID:27927008; IDA (has input CASP8) PMID:27927008; IDA (has input CX3CR1) PMID:27186308
- MIR206: enables, IDA (has input MET) PMID:20388878; IDA (has input NR1H3; occurs in hepatocyte; part of negative regulation of lipid biosynthetic process) PMID:23499676; IDA (has input NR1H3; occurs in epithelial cell; occurs in liver) PMID:24603323; IDA (has input GJA1) PMID:26125274; 4 more
- MIR199A1: enables, IMP (has input DNAJA4) PMID:23142051; IDA (has input MMP2) PMID:28358369; IDA (has input HGF; occurs in hepatic stellate cell) PMID:28358369; IDA (has input FLT1) PMID:28358369; 17 more
- MIR362: enables, IDA (has input ADAMTS1) PMID:28890348
- MIR190B: enables, IDA (has input MYLIP) PMID:32039833
- MIR1908: enables, IDA (has input APOE) PMID:23142051; IDA (has input DNAJA4) PMID:23142051; IDA (has input APOE; occurs in monocyte) PMID:29635818
- MIR675: enables, IDA (has input ATP8A2) PMID:26891291; IDA (has input PPARA; occurs in hepatocyte) PMID:31574452
- MIR505 (microRNA 505): enables, IDA (has input FGF18) PMID:25449503
- MIR548D1: enables, IDA (has input PPARG; occurs in mesenchymal stem cell of the bone marrow) PMID:24929254
- MIR203A: enables, IDA (has input SOCS6; has input SOCS3; has input TNF; has input TP63; has input IL24) PMID:22917968; IDA (has input CXCL8; occurs in keratinocyte) PMID:23608026; IDA (has input CXCL8) PMID:26304234; IDA (has input SRSF1) PMID:29331391; 1 more
- MIR491: enables, IDA (has input MMP9) PMID:21831363; IDA (has input SMAD3) PMID:25196641; IDA (has input ABCB1) PMID:27575876
- MIR373: enables, HDA (has input VEGFA) PMID:18320040; IDA (has input RAD23B) PMID:19141645; IDA (has input TGFBR2; part of miRNA-mediated gene silencing by mRNA destabilization; part of negative regulation of transforming growth factor beta receptor signaling pathway) PMID:22158050; IDA (has input RELA; part of miRNA-mediated gene silencing by mRNA destabilization) PMID:22158050; 2 more
- MIR654: enables, IDA (has input CDKN1A) PMID:20190813
- MIR448: enables, IDA (has input MEF2C) PMID:28799067; IDA (has input SCN5A; occurs in ventricular cardiac muscle cell) PMID:33108349
- MIR224: enables, IDA (has input CDC42; has input CXCR4) PMID:20023705
- MIR219A1: enables, IDA (has input MAPT) PMID:25574843; IDA (has input TTBK1; occurs in brain; has input GSK3B; occurs in brain) PMID:30556160
- MIR607: enables, IDA (has input ITGB1; part of miRNA-mediated post-transcriptional gene silencing) PMID:34643030
- MIR3173: enables, IDA (has input PTK2) PMID:29066351
- MIR520B: enables, IDA (has input CDKN1A) PMID:20190813; IDA (has input CD46) PMID:20574151; IDA (has input LAMTOR5) PMID:21343296; IDA (has input CXCL8) PMID:21343296
- MIR302A: enables, IDA (occurs in embryonic stem cell; has input TGFBR2; part of miRNA-mediated post-transcriptional gene silencing) PMID:22736612; IDA (has input ABCA1) PMID:25524771; IDA (has input IRF5; causally upstream of negative regulation of cytokine production involved in immune response; part of cellular response to virus; occurs in peripheral blood mononuclear cell) PMID:29046356
- MIR136 (microRNA 136): enables, IDA (has input SMAD3; part of miRNA-mediated post-transcriptional gene silencing) PMID:25198664; IDA (has input SMAD2; part of miRNA-mediated post-transcriptional gene silencing) PMID:25198664; IDA (has input IL6; has input RGS16; has input ADIPOR2; has input E2F1; has input MINK1) PMID:26450567; IDA (has input IL17A) PMID:30233690
- MIR16-1: enables, IDA (has input TPPP3) PMID:15131085; IDA (has input BCL2) PMID:16166262; HDA (has input VEGFA) PMID:18320040; IDA (has input BCL2) PMID:18449891; 16 more
- MIR519E: enables, IDA (has input CDKN1A) PMID:20190813
- MIR758: enables, IDA (has input ABCA1) PMID:21885853; IDA (has input TLR3; part of innate immune response; part of cellular response to virus) PMID:25008898; IDA (has input TLR7; part of innate immune response; part of cellular response to virus) PMID:25008898
- MIR105-1: enables, IDA (has input TLR2; occurs in gingival epithelial cell) PMID:19509287; IDA (has input MXI1) PMID:23874542; IDA (has input TJP1) PMID:24735924; IDA (has input NPPA) PMID:27185878
- MIR215: enables, IDA (has input IL21; occurs in T-helper 2 cell) PMID:28798470
- MIR10B: enables, IDA (has input PPARA; occurs in hepatocyte) PMID:19780876; IDA (has input FLT1; has input HOXD10) PMID:22955733; IDA (has input SRSF1) PMID:29331391
- MIR4516: enables, IDA (has input STAT3; part of negative regulation of receptor signaling pathway via STAT; occurs in keratinocyte; causally upstream of positive regulation of keratinocyte apoptotic process; part of miRNA-mediated post-transcriptional gene silencing) PMID:24610393
- MIR486-1: enables, IDA (has input BMP2; causally upstream of negative regulation of cell population proliferation) PMID:24778011; IDA (has input MAF; occurs in common myeloid progenitor, CD34-positive; part of negative regulation of megakaryocyte differentiation) PMID:25857263
- MIR211: enables, IDA (has input TGFBR2; part of miRNA-mediated gene silencing by mRNA destabilization; has input NFAT5; part of miRNA-mediated gene silencing by mRNA destabilization) PMID:21109473
- MIR29C: enables, IDA (has input COL1A1) PMID:18390668; IDA (has input COL3A1) PMID:18390668; IDA (has input COL4A1) PMID:18390668; IDA (has input COL1A2) PMID:18390668; 46 more
- MIR520C: enables, IDA (has input APP) PMID:18684319; IDA (has input TGFBR2; part of miRNA-mediated gene silencing by mRNA destabilization; part of negative regulation of transforming growth factor beta receptor signaling pathway) PMID:22158050; IDA (has input RELA; part of miRNA-mediated gene silencing by mRNA destabilization) PMID:22158050; IDA (has input CXCL8) PMID:29048659
- MIR320A: enables, IDA (has input NRP1) PMID:26395742; IDA (has input IL4; occurs in placental villous trophoblast) PMID:31432141; IDA (has input SMAD5; occurs in mesenchymal stem cell of the bone marrow; part of miRNA-mediated gene silencing by mRNA destabilization; part of negative regulation of osteoblast differentiation) PMID:32271402
- MIR517A: enables, IDA (has input PTK2B) PMID:23142219
- MIR410: enables, IMP (has input LPL) PMID:23246289; IDA (has input LPL) PMID:26820803; IDA (has input KDR) PMID:28122380
- MIR298: enables, IDA (has input CDKN1A) PMID:20190813; IDA (has input APP; occurs in brain; part of negative regulation of amyloid precursor protein biosynthetic process) PMID:31942037; IDA (has input BACE1; occurs in brain; causally upstream of negative regulation of amyloid-beta formation) PMID:31942037
- MIR100: enables, IDA (has input CXCL8) PMID:27542871; IDA (has input BMPR2; occurs in mesenchymal stem cell of adipose tissue) PMID:22684006
- MIR145: enables, IDA (has input PARP8) PMID:15131085; IDA (has input RTKN) PMID:19360360; IDA (has input POU5F1; occurs in embryonic stem cell; part of negative regulation of somatic stem cell division; has input SOX2; occurs in embryonic stem cell) PMID:19409607; IDA (has input PPP3CA; has input CLINT1; has input CBFB) PMID:19915607; 21 more
- MIR519D: enables, IDA (has input CDKN1A) PMID:20190813; IDA (has input STAT3; part of miRNA-mediated gene silencing by mRNA destabilization) PMID:26238950; IDA (has input EPHA4; part of negative regulation of ephrin receptor signaling pathway) PMID:29093007; IDA (has input PRNP) PMID:30451334
- MIR27B (microRNA 27b): enables, IDA (occurs in synovial cell; has input IL1B) PMID:31124343; IDA (has input CYP1B1) PMID:16982751; IDA (has input PPARG) PMID:19800867; IMP (has input PPARG; occurs in macrophage) PMID:20164187; 22 more
- MIR572: enables, IDA (has input CDKN1A) PMID:20190813
- MIR485: enables, IDA (has input BACE1; occurs in kidney cell) PMID:20507594; IDA (has input CASP8) PMID:25910754; IDA (has input RXRA) PMID:30058740
- MIR221: enables, IDA (has input KIT) PMID:16330772; IDA (has input CDKN1C; has input CDKN1B) PMID:18413744; IDA (has input HOXB5) PMID:18794255; IDA (has input CDKN1C; has input CDKN1B) PMID:19153141; 25 more
- MIRLET7A1: enables, IDA (has input IL6) PMID:19878981; IDA (has input IL6) PMID:27809873; IDA (has input TGFBR3; occurs in vein endothelial cell; part of miRNA-mediated gene silencing by mRNA destabilization; part of negative regulation of transforming growth factor beta receptor signaling pathway) PMID:30467960
- MIR152: enables, IDA (has input ADAM17; causally upstream of negative regulation of protein processing) PMID:24813629; IDA (has input FGF2) PMID:25190353; IDA (has input FGF2) PMID:28258379; IDA (has input CD151) PMID:28258379; 1 more
- MIR15B (microRNA 15b): enables, IDA (has input BCL2) PMID:18449891; IDA (occurs in endothelial cell of umbilical vein; has input KDR) PMID:23688497; IDA (has input RPS6KB1) PMID:25261849; IDA (has input CHEK1; has input WEE1) PMID:25594541; 6 more
- MIR518A1: enables, IDA (has input MCL1) PMID:20829195; IDA (has input CCR6) PMID:24559209
- MIR127: enables, IDA (has input SCARB2; occurs in fibroblast) PMID:25584808
- MIR32 (microRNA 32): enables, IDA (has input KAT2B) PMID:18728182
- MIR590: enables, IDA (has input ZNF143) PMID:24952353; IDA (has input LPL; occurs in macrophage) PMID:25149060; IDA (has input EEF1E1) PMID:25465621; IDA (has input NFKB1) PMID:26278103; 3 more
- MIR873: enables, IDA (has input ABCB1) PMID:26850595; IDA (has input GLI1) PMID:28583401
- MIR25: enables, IDA (has input KAT2B) PMID:18728182; IDA (has input CDKN1C) PMID:19153141
- MIR155: enables, IDA (has input TAB2; occurs in immature conventional dendritic cell) PMID:22815348; IDA (has input NR1H3) PMID:27746237
- MIR655: enables, IDA (has input ZEB1; occurs in pancreas; part of miRNA-mediated gene silencing by mRNA destabilization; has input TGFBR2; occurs in pancreas) PMID:23690952
- MIR154: enables, IDA (has input TLR2) PMID:24242044
- MIR205: enables, IDA (has input IL1B) PMID:29548280; IGI with LRP1 (has input LRP1) PMID:19665999; IDA (has input LAMC1) PMID:22578566; IDA (has input E2F1) PMID:22578566; 8 more
- MIR515-1: enables, IDA (has input NRAS; has input MARK4; has input PIK3C2B) PMID:26882547; IDA (has input CYP19A1; occurs in trophoblast cell; occurs in cytotrophoblast; causally upstream of negative regulation of syncytium formation by plasma membrane fusion) PMID:27791094; IDA (has input GCM1; occurs in cytotrophoblast; occurs in trophoblast cell; has input FZD5; occurs in cytotrophoblast) PMID:27791094; IDA (has input CDKN1A) PMID:20190813
- MIR2355: enables, IDA (has input KDR) PMID:28122380
- MIR33B: enables, IDA (has input ABCA1; occurs in liver) PMID:20466882
- MIR199B: enables, IDA (has input LAMC2) PMID:15131085; IDA (occurs in vein endothelial cell; part of negative regulation of BMP signaling pathway; part of miRNA-mediated gene silencing by mRNA destabilization; has input ACVRL1) PMID:32082362
- MIR192: enables, IDA (has input SCN5A; occurs in cardiac atrium; causally upstream of negative regulation of sodium ion transmembrane transport) PMID:26209011; IDA (has input DHFR; has input ITGAV; has input ITGB3; has input ITGB1; has input CD47) PMID:26506238; IDA (has input SREBF1; occurs in hepatocyte; causally upstream of negative regulation of triglyceride metabolic process) PMID:28483554; IDA (has input IL21; occurs in T-helper 2 cell) PMID:28798470
- MIR526A1: enables, IDA (has input PPARA) PMID:24639097
- MIR455: enables, IDA (has input NCSTN; causally upstream of negative regulation of amyloid-beta formation) PMID:25100943; IDA (has input REL; part of miRNA-mediated post-transcriptional gene silencing; occurs in peripheral blood mononuclear cell) PMID:30310937; IDA (has input MYD88; occurs in peripheral blood mononuclear cell; part of miRNA-mediated post-transcriptional gene silencing) PMID:30310937; IDA (has input APP; occurs in neuron; part of negative regulation of amyloid precursor protein biosynthetic process) PMID:31181293
- MIR34B: enables, IDA (has input BMP2; causally upstream of negative regulation of cell population proliferation) PMID:24778011; HDA (has input VEGFA) PMID:18320040; IDA (has input TGFBR2) PMID:22336710; IDA (has input ABCB1) PMID:26924291; 1 more
- MIR19A: enables, IDA (has input SOCS1) PMID:18728182; IDA (has input NEUROD1; has input MECP2; has input NBEA; has input NPTX1) PMID:21067317; IDA (has input TNF) PMID:21271217; IMP (has input TLR2) PMID:22105995; 9 more
- MIR31: enables, IDA (has input SELE) PMID:19949084; IDA (has input TIAM1) PMID:20826792; IDA (has input SRC; occurs in melanocyte; has input MAP3K14; occurs in melanocyte; has input RAB27A) PMID:22948084; IDA (has input TBXA2R) PMID:24558106; 7 more
- MIRLET7B: enables, IDA (has input LIN28A) PMID:15131085; IDA (has input TGFBR1; part of negative regulation of transforming growth factor beta receptor signaling pathway; occurs in pulmonary artery endothelial cell; part of miRNA-mediated post-transcriptional gene silencing; has input EDN1) PMID:24978044; IDA (has input CASP3) PMID:26296645; IDA (has input IL6) PMID:27809873; 1 more
- MIR135A1: enables, IDA (has input BACE1) PMID:25152461; IDA (has input HNRNPA1) PMID:29331391; IDA (has input IL17A) PMID:29734196
- MIR133B: enables, IDA (has input FSCN1) PMID:21351259; IDA (has input FGFR1) PMID:23296701; IDA (has input GLI1; part of miRNA-mediated gene silencing by inhibition of translation) PMID:24443799; IDA (has input MMP9) PMID:24714873; 3 more
- MIR423: enables, IDA (has input CDKN1A) PMID:20190813; IDA (has input CSF1; occurs in granulosa cell) PMID:32264887
- MIR511: enables, IDA (has input FKBP5) PMID:27334923
- MIR200A: enables, IDA (has input THBS1) PMID:21698760
- MIR182: enables, IDA (has input MITF; has input FOXO3) PMID:19188590; IDA (has input SMAD4; part of miRNA-mediated post-transcriptional gene silencing; has input RECK; part of miRNA-mediated post-transcriptional gene silencing) PMID:23226455; IDA (has input FBXW7) PMID:23823476; IDA (has input HDAC9; causally upstream of epigenetic regulation of gene expression) PMID:28855441
- MIR302E: enables, IDA (has input RELA; part of miRNA-mediated post-transcriptional gene silencing; part of negative regulation of acute inflammatory response to antigenic stimulus) PMID:29748238
- MIR885: enables, IDA (has input BMPR1A; causally upstream of negative regulation of BMP signaling pathway; occurs in microvascular endothelial cell) PMID:24882581
- MIR371A: enables, IDA (has input PRNP) PMID:30451334
- MIR495: enables, IDA (has input CCL2) PMID:25466836; IDA (has input VEZF1) PMID:27538588; IDA (has input ABCB1) PMID:28411377; IDA (has input STAT3; part of miRNA-mediated gene silencing by mRNA destabilization) PMID:33179110
- MIR208A: enables, IDA (has input MED13; has input MSTN) PMID:19726871; IDA (has input CDKN1A) PMID:20190813; IDA (has input SOX6) PMID:25023649; IDA (has input ARID2) PMID:26169693; 2 more
- MIR181D: enables, IMP (has input DUSP10) PMID:23993976; IDA (has input TNF; occurs in alveolar capillary type 2 endothelial cell; part of miRNA-mediated gene silencing by mRNA destabilization) PMID:25535255; IDA (has input IL1B) PMID:28389653; IDA (has input CCR1) PMID:28389653
- MIR133A1: enables, IDA (has input CAV1) PMID:21109942; IDA (has input PPP2CB; has input PPP2CA) PMID:22163007; IDA (has input EGFR; part of miRNA-mediated post-transcriptional gene silencing) PMID:23069713; IDA (has input SNAI1) PMID:24920580; 4 more
- MIR378A: enables, IDA (has input IL33) PMID:31824476; IDA (has input TUSC2) PMID:18077375; IDA (has input SUFU) PMID:18077375; IDA (has input CYP2E1; causally upstream of xenobiotic metabolic process) PMID:19945440
- MIR490: enables, IDA (occurs in large intestine; part of miRNA-mediated post-transcriptional gene silencing; occurs in colon; part of miRNA-mediated post-transcriptional gene silencing; part of miRNA-mediated post-transcriptional gene silencing) PMID:26714817
- MIR582: enables, IDA (has input MCL1) PMID:20829195
- MIR323A: enables, IDA (part of negative regulation of amyloid precursor protein biosynthetic process; has input APP) PMID:21982160; IMP (has input SMAD3; occurs in pancreatic ductal cell; part of miRNA-mediated post-transcriptional gene silencing; has input SMAD2; occurs in pancreatic ductal cell) PMID:26908446
- MIR552: enables, IDA (has input NELFE) PMID:28397307
- MIR338: enables, IDA (has input SMO) PMID:21671467; IDA (has input ADAM17) PMID:26617808; IDA (has input PRNP) PMID:30451334; IDA (occurs in monocyte; has input IL6) PMID:30871575
- MIR141: enables, IDA (has input CLOCK) PMID:15131085; IGI with RNAcentral:URS0000192F9C_9606 (has input JAG1) PMID:21224847; IDA (has input PPARA) PMID:22479552; IDA (has input POT1) PMID:23874542; 1 more
- MIR874: enables, IMP (has input STAT3; part of negative regulation of receptor signaling pathway via STAT; part of miRNA-mediated gene silencing by inhibition of translation) PMID:25596740
- MIR210: enables, IDA (has input EFNA3) PMID:18417479; IDA (has input NPTX1; has input EFNA3) PMID:18539147; IDA (has input RAD52) PMID:19141645; IDA (has input CASP8AP2) PMID:19721136; 9 more
- MIR342: enables, IDA (has input SREBF1; causally upstream of negative regulation of cholesterol biosynthetic process; has input SREBF1; causally upstream of negative regulation of fatty acid biosynthetic process; has input SREBF2) PMID:23951060; IDA (has input ENG) PMID:26857067
- MIR4632: enables, IDA (has input JUN) PMID:28701355
- MIR30C1: enables, IDA (has input MTTP) PMID:23749231; IDA (has input MTTP) PMID:24007526
- MIR330: enables, HDA (has input VEGFA) PMID:18320040
- MIR17: enables, HDA (has input VEGFA) PMID:18320040; IMP (has input BMPR2) PMID:19390056; IDA (has input CDKN1A) PMID:20190813; IDA (has input JAK1) PMID:20299512; 16 more
- MIR640: enables, IDA (has input HIF1A) PMID:26879375
- MIR548C: enables, IDA (has input MEIS1) PMID:28111633
- MIR339: enables, IDA (causally upstream of negative regulation of amyloid-beta formation; part of negative regulation of endopeptidase activity; has input BACE1; occurs in future brain) PMID:24352696
- MIR409: enables, IDA (has input FGB) PMID:20570858; IDA (has input IFNG) PMID:23360331
- MIR129-1: enables, IDA (has input FMR1) PMID:23390134; IDA (has input ABCC5) PMID:25344911; IDA (has input ABCB1) PMID:25344911; IDA (has input ABCG1) PMID:25344911; 3 more
- MIRLET7C: enables, IDA (has input TGFBR1; part of miRNA-mediated gene silencing by mRNA destabilization) PMID:19841744; IDA (has input NR4A2) PMID:22042811; IDA (has input IL10; occurs in T cell) PMID:22835429; IDA (has input IL6) PMID:23977098; 2 more
- MIR1277: enables, IDA (has input LPL) PMID:26820803
- MIR384: enables, IDA (has input APP; has input BACE1) PMID:24827165; IDA (has input CACNA1C) PMID:30241939
- MIR212: enables, IDA (has input FZD5; part of miRNA-mediated post-transcriptional gene silencing; part of negative regulation of canonical Wnt signaling pathway) PMID:34697900; IDA (has input KCNJ2) PMID:22880819; IDA (has input GAB1) PMID:25217442; IDA (has input PXN) PMID:26693054; 1 more
- MIR217: enables, IDA (has input SIRT1) PMID:19786632; IDA (has input IL6) PMID:28642131; IDA (has input DACH1; part of miRNA-mediated post-transcriptional gene silencing) PMID:30720199
- MIR15A: enables, IDA (has input BCL2L1) PMID:23353574; IDA (has input DMTF1) PMID:15131085; IDA (has input BCL2) PMID:16166262; HDA (has input VEGFA) PMID:18320040; 14 more
- MIR191: enables, IDA (has input PCSK9) PMID:29230236; IDA (has input RXRA) PMID:31874245
- MIR767 (microRNA 767): enables, IDA (has input COL3A1) PMID:22745231; IDA (has input COL5A2) PMID:22745231; IDA (has input COL10A1) PMID:22745231; IDA (has input COL4A1) PMID:22745231
- MIR520D: enables, IDA (has input PTK2) PMID:32198053; IDA (has input EPHA2; has input EPHB2) PMID:24002999
- MIR99A: enables, IDA (has input IGF1R) PMID:26455324
- MIR187: enables, IDA (has input TNF; has input NFKBIZ) PMID:23071313
- MIR99B: enables, IDA (has input GSK3B) PMID:26315788
- MIR374A: enables, IDA (has input JAM2) PMID:31737197
- MIR520H: enables, HDA (has input VEGFA) PMID:18320040; IDA (has input CDKN1A) PMID:20190813
- MIR4691: enables, IDA (has input STING1; part of miRNA-mediated post-transcriptional gene silencing; part of negative regulation of cGAS/STING signaling pathway; part of negative regulation of innate immune response; occurs in cytosol) PMID:37403426
- MIR514A1: enables, IDA (has input PTEN) PMID:23874542
- MIR365A: enables, IDA (has input IL6) PMID:21518763; IDA (has input IL6) PMID:30233734; IDA (has input REL; part of negative regulation of canonical NF-kappaB signal transduction; part of miRNA-mediated gene silencing by mRNA destabilization) PMID:30910589
- MIR125A: enables, IDA (has input CDKN1A) PMID:20190813; IDA (has input SMAD4; occurs in embryonic stem cell; part of miRNA-mediated gene silencing by inhibition of translation; part of neuron fate specification) PMID:22357933; IDA (has input IL6R) PMID:26563755; IDA (has input DLL4) PMID:27252357; 4 more
- MIR92B: enables, IDA (has input SMAD3; occurs in brain) PMID:23892108; IDA (has input ITGAV) PMID:26934001; IDA (has input LDLR) PMID:31320936

Complexes and other annotated entities (15):
- Homo_sapiens piRNA piR-hsa-30937: enables, IDA (has input RRM2) PMID:30362638; IDA (part of piRNA-mediated gene silencing by mRNA destabilization) PMID:31478570; IDA (has input SERPINB1; part of piRNA-mediated gene silencing by mRNA destabilization) PMID:31879982
- hsa-miR-124-3p: enables, IDA (has input ITGB1) PMID:21112327; IDA (has input ITGB1) PMID:22085528; IDA (has input CCN2) PMID:22085528; IDA (has input RHOG) PMID:22085528; 13 more
- Hsa-Mir-133-P2-v2_3p (mature (guide)): enables, IDA (has input TGFB1) PMID:19398468
- hsa-miR-146b-5p: enables, IDA (has input IRAK1; has input TRAF6) PMID:16885212; IDA (has input IL6) PMID:26338965; IDA (has input RHOJ) PMID:28727754; IDA (has input IL17A) PMID:30362152
- hsa-miR-155-5p: enables, IDA (has input BACH1) PMID:19193853; IDA (has input TAB2) PMID:19193853; IDA (has input MYD88) PMID:20219467; IDA (has input RUNX2) PMID:20427544; 14 more
- hsa-miR-224-5p: enables, IDA (has input MBD2) PMID:23770133; IDA (has input SMAD4; part of negative regulation of SMAD protein signal transduction) PMID:23922662; IDA (has input FZD5) PMID:27323393; IDA (has input PCSK9) PMID:28036293; 1 more
- hsa-miR-23b-3p: enables, IGI with RNAcentral:URS00005540D2_9606 (has input SPRY2; occurs in endothelial cell of umbilical vein; has input SEMA6A; occurs in endothelial cell of umbilical vein; has input SEMA6D) PMID:21536891; IDA (has input SRC; occurs in prostate gland; has input AKT2; occurs in prostate gland) PMID:23074286; IDA (has input JAM3) PMID:27741223; IDA (has input TJP2) PMID:27741223; 4 more
- Hsa-Mir-34-P1_5p (mature (guide)): enables, IDA (has input MAP2K1) PMID:20299489
- hsa-miR-6087: enables, IDA (has input ENG; occurs in endothelial cell of umbilical vein) PMID:22142236
- hsa-miR-7-5p: enables, IDA (has input RELA; part of miRNA-mediated gene silencing by mRNA destabilization; part of negative regulation of intracellular signal transduction) PMID:27203220; IDA (has input KLF4) PMID:27431648; IDA (has input INSR; occurs in neuron; has input IRS2; occurs in neuron; has input IDE) PMID:31501273
- microRNA miR-106: enables, IDA (has input VEGFA) PMID:17205120
- microRNA miR-17: enables, IDA (has input ICAM1) PMID:19949084; IDA (has input KDR) PMID:23258273
- microRNA mir-223: enables, IDA (has input ITGB1) PMID:24044949; IDA (has input IRAK1) PMID:27158353
- microRNA miR-91: enables, IDA (has input VEGFA) PMID:17205120
- piR-55490: enables, IDA (has input MTOR; part of piRNA-mediated gene silencing by mRNA destabilization; part of negative regulation of TORC1 signaling) PMID:26408181
